Organism: Homo sapiens
Source: Enrichr library Jensen TISSUES
Set type: genes or proteins expressed in a tissue or cell type
Resource: http://tissues.jensenlab.org/

Genes (10):
- FCGBP (Fc gamma binding protein)
- ZFX (zinc finger protein X-linked)
- LAPTM4B (lysosomal protein transmembrane 4 beta)
- SGCB (sarcoglycan beta)
- PLAGL2 (PLAG1 like zinc finger 2)
- HSA-MIR-1207-5P
- BLTP3A (bridge-like lipid transfer protein family member 3A)
- AIFM1 (apoptosis inducing factor mitochondria associated 1)
- TCFL5 (transcription factor like 5)
- HSA-MIR-194-5P

Gene list: GBC-SD_cell
